# negative regulation of smooth muscle cell differentiation (GO:0051151)

Organism: Mus musculus
Source: miEAA, GO Annotations indirect mature

microRNAs (24):
mmu-miR-1192 mmu-miR-122-5p mmu-miR-1264-3p mmu-miR-132-3p mmu-miR-136-5p mmu-miR-149-5p mmu-miR-17-5p mmu-miR-181a-5p mmu-miR-22-3p mmu-miR-223-3p mmu-miR-3065-5p mmu-miR-30e-5p mmu-miR-324-3p mmu-miR-338-5p mmu-miR-339-5p mmu-miR-340-5p mmu-miR-362-5p mmu-miR-451a mmu-miR-466f-3p mmu-miR-467f mmu-miR-495-3p mmu-miR-669f-3p mmu-miR-742-3p mmu-miR-7b-5p
